Organism: Homo sapiens
Source: miEAA, GO Annotations indirect mature

microRNAs (18):
hsa-miR-124-3p, hsa-miR-2355-5p, hsa-miR-3127-3p, hsa-miR-339-5p, hsa-miR-3679-3p, hsa-miR-423-3p, hsa-miR-4297, hsa-miR-4659a-3p, hsa-miR-4659b-3p, hsa-miR-5581-5p, hsa-miR-627-3p, hsa-miR-6734-3p, hsa-miR-6756-3p, hsa-miR-6793-3p, hsa-miR-6832-3p, hsa-miR-6875-3p, hsa-miR-6887-3p, hsa-miR-92a-3p

microRNA set: succinate-CoA ligase complex (GDP-forming) (GO:0045244)
